GO term: phagocytic vesicle membrane
Species: Xenopus tropicalis
Database: Gene Ontology annotations
Description: The lipid bilayer surrounding a phagocytic vesicle.
Identifier: GO:0030670
Synonyms: phagosome membrane
Parent terms: is a endocytic vesicle membrane; part of phagocytic vesicle
Aspect: cellular component
Evidence codes: IBA biological aspect of ancestor; IEA electronic annotation

Genes annotated directly (3):
- pip4p1 (phosphatidylinositol-4,5-bisphosphate 4-phosphatase 1): is active in, IBA
- pip4p2 (phosphatidylinositol-4,5-bisphosphate 4-phosphatase 2): is active in, IBA
- slc11a1 (solute carrier family 11 member 1): is active in, IBA

Genes annotated directly: located in, IEA (23):
- dnm2 (dynamin 2)
- rab7b (RAB7B, member RAS oncogene family)
- MGC75872 (uncharacterized protein MGC75872)
- rab43 (RAB43, member RAS oncogene family)
- rab31 (RAB31, member RAS oncogene family)
- rab23 (RAB23, member RAS oncogene family)
- syt7 (synaptotagmin 7)
- rab9a (RAB9A, member RAS oncogene family)
- rab22a (RAB22A, member RAS oncogene family)
- rab10 (RAB10, member RAS oncogene family)
- dnm1 (dynamin 1)
- rab20 (RAB20, member RAS oncogene family)
- vamp7 (vesicle associated membrane protein 7)
- slc15a2 (solute carrier family 15 member 2)
- rab34 (RAB34, member RAS oncogene family)
- rab8b (RAB8B, member RAS oncogene family)
- slc48a1 (solute carrier family 48 (heme transporter), member 1)
- rab8a (RAB8A, member RAS oncogene family)
- inpp5b (inositol polyphosphate-5-phosphatase B)
- ocrl (oculocerebrorenal syndrome of Lowe)
- rab9b (RAB9B, member RAS oncogene family)
- appl2 (adaptor protein, phosphotyrosine interacting with PH domain and leucine zipper 2)
- pikfyve (phosphoinositide kinase, FYVE finger containing)
